Organism: Homo sapiens
Source: Harmonizome dataset DisGeNET Gene-Phenotype Associations
Set type: phenotype
Association: gene-phenotype associations curated from genetic association studies
Measurement: genetic association by data aggregation from genome-wide association and other genetic association studies

Genes (37):
- PYCARD (PYD and CARD domain containing)
- NR3C1 (nuclear receptor subfamily 3 group C member 1)
- ADM (adrenomedullin)
- HLA-DRA (major histocompatibility complex, class II, DR alpha)
- CD6 (CD6 molecule)
- FCGR3B (Fc gamma receptor IIIb)
- NOS2 (nitric oxide synthase 2)
- C5AR1 (complement C5a receptor 1)
- ADAMTS13 (ADAM metallopeptidase with thrombospondin type 1 motif 13)
- CSF3 (colony stimulating factor 3)
- TNFRSF1A (TNF receptor superfamily member 1A)
- VEGFA (vascular endothelial growth factor A)
- CRP (C-reactive protein)
- HMGB1 (high mobility group box 1)
- EDN1 (endothelin 1)
- TNFRSF1B (TNF receptor superfamily member 1B)
- F3 (coagulation factor III, tissue factor)
- FER (FER tyrosine kinase)
- CASP1 (caspase 1)
- ANGPT2 (angiopoietin 2)
- GC (GC vitamin D binding protein)
- SLC5A1 (solute carrier family 5 member 1)
- DDAH2 (DDAH family member 2, ADMA-independent)
- ANGPT1 (angiopoietin 1)
- IL1B (interleukin 1 beta)
- NLRP12 (NLR family pyrin domain containing 12)
- NLRP1 (NLR family pyrin domain containing 1)
- SAA1 (serum amyloid A1)
- CPB2 (carboxypeptidase B2)
- TNF (tumor necrosis factor)
- HSPD1 (heat shock protein family D (Hsp60) member 1)
- VWF (von Willebrand factor)
- TLR4 (toll like receptor 4)
- IL10 (interleukin 10)
- AQP1 (aquaporin 1 (Colton blood group))
- SAA2 (serum amyloid A2)
- IL6 (interleukin 6)

Set: Septic Shock
disease cluster belonging to disease group immune (Genetic Association Database)
Link: https://www.disgenet.org/browser/0/1/0/C0036983
